regulation of G protein-coupled receptor signaling pathway
Homo sapiens, miEAA, miRPathDB GO Biological process mature

microRNAs (3):
hsa-miR-126-3p hsa-miR-144-5p hsa-miR-146a-5p
